NLK (nemo like kinase)
Homo sapiens, KEA3, STRING library

Content: functional partners from STRING

Associated proteins (620):
MYO6, MYO1A, PRKCD, POU3F1, ATP6V1B1, DKK4, RADIL, TLE3, TGFBR1, FAM222B, HSPB2, RANGAP1, HNRNPL, ERBB4, MYO1G, VRK1, NXT2, TCF7L2, POU6F1, GSK3B, RANBP2, ATXN1, SIAH2, EVX1, NCOA1,
CNOT11, NDUFA2, VWA1, WNT9A, ACVRL1, HNRNPLL, PRICKLE1, ANKRD6, AGO2, TGIF2LX, PRKDC, FHL2, POU5F1B, MYH13, WNT8B, SDHC, USH2A, FZD6, SMAD1, NARF, ANGPTL4, IRX1, MRPS17, LINS1, MYBL2,
HNF1A, KRTAP5-6, POU2F3, ARMC1, EFTUD2, ROR2, TNXB, TAB2, SMO, BCL9L, SIX5, SMAD7, TIMELESS, STAG2, GATA6, IL6, FGB, ATF2, FCN1, RND3, NR4A2, DVL2, CALM2, SETDB1, FGF20,
UGDH, WNT3, KRAS, TES, SNAI1, SRGAP3, MYH15, SIX1, MYO3B, DKK3, RPSA2, DKK1, FGL2, SHANK2, RYK, STAT5A, SYS1, PLA2G4D, CNOT12, PTPRQ, RNF220, UCK2, CDX1, MYH4, NFKB2,
GRM1, PTPRZ1, ZRANB1, PLEKHH3, TNRC6B, CSNK1G3, STAT4, MEF2A, PSMA7, PXN, PTCHD3, PKN1, IARS2, TRAF6, IRX6, FAM222A, DKKL1, MINK1, TCF7L1, RND2, NR5A1, GMEB1, RHOC, MRPL23, ERBB2,
SFRP5, ACSBG2, IRX4, WNT16, NCAM2, AGO4, GPR160, FBN3, CRB1, FGG, EEF2, TFDP1, COL1A1, PAX6, PKM, POU1F1, LMO7, CCHCR1, CUL1, PRKCH, NKD2, NMRK1, MYH1, IPMK, RHOQ,
NOTCH3, TGIF2, WNT7A, RPSA, TRIB2, CALM3, LRRK1, BRPF3, PPP3R1, NDUFB7, PTPRG, RPL26, ANGPTL3, MAPK8, BCL9, USP4, ASPM, BMPR1A, MAPK15, NCOA2, SETMAR, LRP5, FOSL1, UNC13D, RPS14,
DUSP10, DACH1, SAMD11, HIPK3, BAIAP3, MYO1F, UCK1, SIX3, PER3, MFAP4, FBXW4, LIAS, POU4F2, PASK, WLS, MYO18A, WNT4, WNT10B, ANGPTL7, GSK3A, MYO9A, EXOSC3, PRKCQ, PPARG, RHOD,
MYO18B, CTBP1, MAPK6, RAC1, EFL1, SFRP2, CSNK1E, NPAS2, RIPK4, CCND1, TP53, DAPK3, SLC30A3, MATN4, PRICKLE2, MSI2, IQCB1, FZD9, EP300, SKP2, SOST, WASL, WDCP, FZD8, MEIS3,
LRIT1, ZNF185, CSNK1A1, SCEL, ANGPT2, FRZB, POU4F3, SIAH1, RBM17, PYGO2, MAPK10, POU5F2, FCN3, NOTCH1, NCAM1, CCN4, ATOH8, FGA, FBN2, PUM1, ARNT2, EYA1, TNKS, ACVR1C, FOXO6,
ZNRF3, WNT6, CELSR1, APC2, A1BG-AS1, IRX2, MYO1D, TSFM, WNT2B, RNF138, IP6K3, SUPT6H, FHL3, NR2C2, CLOCK, FBXW5, KREMEN2, USP54, FZD3, LIMCH1, CD44, POU4F1, ERBB3, FOXO3, SMAD5,
BTRC, BACH1, POU3F4, RETSAT, DAAM1, DPYSL5, JUND, ATP6V1B2, VANGL1, G3BP2, WIF1, SGCE, POU6F2, DVL3, RHOBTB2, SLC30A2, KHDRBS1, CNOT3, UBAP2L, CACYBP, MKX, POU3F3, EDA, SPOCK3, MYO3A,
MDM2, CCT5, HSPB3, SKIDA1, NPHS1, JUN, DACH2, TSHZ2, MYO1E, NKD1, LGALS4, CHD7, HNF4A, RUNX2, ELP1, TBC1D1, WNT11, TGIF1, KPNB1, FIBCD1, NOTCH2, MAP4K4, HRAS, MYBL1, DICER1,
FCN2, RPL26L1, ANGPT4, IKBKG, WNT3A, FCGR2B, PKN2, RPTOR, CTNNBIP1, AGO3, RND1, ATM, TNIK, MATN2, TNRC6A, COL22A1, NCOA3, SMAD3, TMEM198, ATF5, PRKCE, KLF13, CTNNB1, MOV10, LRP6,
CCND3, WDR48, RASA2, ANGPTL5, RORA, FZD10, DVL1, CREBBP, FBXO33, RHOH, KHDRBS3, TLE1, MYO1B, HIPK1, MYH8, PER1, SIX2, FZD1, DEAF1, BMAL2, WNT5A, SMAD2, BMP4, COL1A2, HSPB1,
EYA4, ATCAY, APC, PBK, AR, TLE5, GFM1, MRPL3, SLC30A8, MYH14, VANGL2, MAP1B, PTCHD4, AFP, MEIS2, CBY1, FHL1, MYO1C, CAMK2A, CSNK1G1, SDK2, MYO9B, ITPKB, SNAI2, ARNT,
SMAD6, UBE2N, TAB1, ANGPTL1, SF1, CENPE, MRPL24, CORIN, HIPK2, USP15, PUM2, AGO1, BMP2, TTR, SMAD4, DSCAM, FHL5, EPCAM, RPL3, ZNF207, HEY1, CRB2, POU2F1, ACSBG1, DISP1,
MRPS11, OBI1, FRAT1, SLC26A8, TNN, AKT1, PKNOX2, TNC, CYLD, ROR1, NRK, FAT4, PKNOX1, UBE2V2, WNT1, POU5F1, FGL1, RHOB, NCCRP1, NEUROG2, LMCD1, ACVR1, WNT5B, MYO5C, EGFR,
MRPS2, PTEN, DUSP16, ANGPTL6, IARS1, MYH10, TACSTD2, EDAR, CSNK1D, FZD5, NMRK2, GRM5, BMPR1B, B9D1, ART3, JAG2, HABP4, PYGO1, NOTCH2NLA, PTK7, SFRP4, MYH11, MYH6, PRICKLE3, PORCN,
MYO5B, SIX4, RASIP1, TERF1, STAT3, EXOSC2, MTOR, MCC, WNT8A, LZTS2, MYC, FEN1, WAS, MYO1H, CDX2, MYO16, FLI1, MYH2, JAG1, MKNK1, WNT10A, SMAD9, JUNB, MMP2, UCKL1,
POU2F2, DUSP5, ANGPT1, KHDRBS2, GAPDH, MYO15A, LEF1, ACVR1B, TRPS1, MRPL22, IRX5, PRICKLE4, CDH2, PROM1, LEO1, TCF7, PKN3, MYO7B, RHOJ, RHOV, SFRP1, RPL3L, MAPKAPK5, SIX6, SP7,
IL4I1, BMAL1, FZD2, SKI, SERBP1, AXIN2, SOX17, CPN2, PTCHD1, CRYAB, CDC42, WRN, CRIM1, MEIS1, STAT1, MYO19, MLKL, DSCAML1, AXIN1, POU3F2, CDH1, JUP, EYA3, CNOT2, RHOBTB1,
CEP131, USP46, DKK2, RHOU, PPM1L, RPL38, CCND2, PIAS4, MYO5A, LRP5L, CSNK1G2, PER2, CEP97, MYH7, MKNK2, SOX3, MYH3, INHBE, NKX2-2, FZD7, NLRP2, FZD4, ANGPTL2, FBN1, MYH9,
IP6K1, MAP3K7, CELSR3, ZHX3, HDAC10, LRIT3, RBPJ, NFKB1, SMKR1, IRX3, TNR, FOXO1, KDF1, QKI, MYO10, RHOA, RAC2, MYH7B, FOXO4, WNT2, RHOF, WNT7B, CCP110, MRPL54, NR5A2,
GMEB2, RPRD1A, COL28A1, WNT9B, EYA2, S100A16, MYO7A, DNAJA3, RHOG, ANHX, SRPK2, SOX2, RAC3, SETD5, USP53, TNRC6C, TWIST1, MYB, MAPK9, FBXW11
